Organism: Mus musculus
Source: Mouse Genome Informatics, Mammalian Phenotype annotations of single-gene genotypes

Genes whose perturbation gives this phenotype (4):
- Krt8 (keratin 8): Krt8<tm1Rgo>/Krt8<tm1Rgo> PMID:15007064
- Slc30a7 (solute carrier family 30 (zinc transporter), member 7): Slc30a7<Gt(XC827)Byg>/Slc30a7<Gt(XC827)Byg> PMID:17954933
- Tfrc (transferrin receptor): Tfrc<tm1Nca>/Tfrc<+> PMID:10192390
- Tmprss6 (transmembrane serine protease 6): Tmprss6<msk>/Tmprss6<msk> PMID:18451267

Further genes annotated to more specific terms (3):
Gy, Phex, Vdr

Phenotype: abnormal intestinal mineral absorption
any anomaly in the ability of the body to take up inorganic substances that have importance in body functions into the blood by absorption from the small intestine
Identifier: MP:0001670
Parent terms: is a abnormal intestinal absorption
Child terms with annotated genes: abnormal intestinal calcium absorption (3)
